microRNA set: GO0005158 insulin receptor binding
Species: Rattus norvegicus
Database: miEAA, miRWalk GO mature

microRNAs (6):
rno-miR-320-3p, rno-miR-144-3p, rno-miR-1-3p, rno-miR-378a-3p, rno-miR-133b-3p, rno-miR-206-3p
